cellular response to UV
Homo sapiens, Harmonizome dataset GO Biological Process Annotations 2023

Any process that results in a change in state or activity of a cell (in terms of movement, secretion, enzyme production, gene expression, etc.) as a result of an ultraviolet radiation (UV light) stimulus. Ultraviolet radiation is electromagnetic radiation with a wavelength in the range of 10 to 380 nanometers. (Gene Ontology, GO_0034644)

Link: http://amigo.geneontology.org/amigo/term/GO_0034644
Set type: biological process
Association: gene-biological process associations from curated gene annotations
Measurement: association by literature curation

Genes (80):
ACTR5, AQP1, ATF4, ATR, AURKB, BAK1, BMF, CASP9, CDC25A, CDKN1A, COPS9, CREBBP, CRIP1, CUL4A, CUL4B, DDB1, DDB2, DHX36, EIF2AK4, EIF2S1, EP300, ERCC1, ERCC4, GDF1, H2AC25,
HYAL1, HYAL2, INO80, KDM1A, MAP3K20, MAPK11, MAPK13, MAPK14, MC1R, METTL3, MFAP4, MME, MMP1, MMP2, MMP3, MMP9, MYC, N4BP1, NEDD4, NLRP1, NOC2L, NPM1, NSMCE3, OPN1SW, OPN3,
OPN5, PARP1, PCNA, POLD1, PPID, PRKCD, PTPRK, RBX1, RHBDD1, RHNO1, RPL26, RUVBL2, SDE2, SIRT1, SMPD1, SPAM1, ST20, STK11, TAF1, TENT4A, TIMP1, TMEM161A, TP53, TRIAP1, USP28,
USP47, XPA, XPC, YY1, ZBTB1
